Disease: variegate porphyria
Species: Drosophila melanogaster
Database: Alliance of Genome Resources disease annotations
Description: An autosomal dominant porphyria that is due to a deficiency of protoporphyrinogen oxidase (EC 1.3.3.4) in the LIVER, the seventh enzyme in the 8-enzyme biosynthetic pathway of HEME. Clinical features include both neurological symptoms and cutaneous lesions. Patients excrete increased levels of porphyrin precursors, COPROPORPHYRINS and protoporphyrinogen.
Identifier: DOID:4346
Synonyms: homozygous variegate porphyria; porphyria, South African type; porphyria variegata; PPOX deficiency; PPOX-related condition; protocoproporphyria
Parent terms: is a acute porphyria; is a Hepatic Porphyrias
Evidence codes: IEA electronic annotation

Associated genes (1):
- Ppox (Protoporphyrinogen oxidase): implicated via orthology, IEA based on HEM14 (Sce), PPOX (Hsa), Ppox (Mmu), ppox (Dre)
